silver ion transport
Candida albicans SC5314, Gene Ontology annotations

The directed movement of silver (Ag+) ions into, out of or within a cell, or between cells, by means of some agent such as a transporter or pore.

Identifier: GO:0015673
Synonyms: silver transport
Parent terms: is a transition metal ion transport
Aspect: biological process
Evidence codes: IMP mutant phenotype

Genes annotated directly (1):
- CRP1 (Crp1p): acts upstream of or within, IMP PMID:10940034
